# repeat#2 - LK cells proteomic-0.5 FC p 0.15

Organism: Homo sapiens
Source: Enrichr library Enrichr Users Contributed Lists 2020
Set type: gene lists contributed by users
Resource: https://maayanlab.cloud/Enrichr

Genes (32):
AP2A1, ARF4, ARID1B, CPNE3, DDX3X, EIF4E, FXR2, GATM, GNG12, HIBCH, INTS4, ITGB1, MAPK3, MMGT1, MTDH, NAA50, PLEK, PPP6R3, PRRC1, PURB, RAB8B, RHOA, RPE, RPEL1, SAR1A,
SNAP23, SYNCRIP, TBC1D9B, TMX1, UBA6, UBE2D3, XPO1
